GO term: TFIIF-class transcription factor complex binding
Species: Rattus norvegicus
Database: Gene Ontology annotations
Description: Binding to a general RNA polymerase II transcription factor belonging to the TFIIF complex, one of the factors involved in formation of the preinitiation complex (PIC) by RNA polymerase II.
Identifier: GO:0001096
Synonyms: TFIIF-class transcription factor binding
Parent terms: is a RNA polymerase II general transcription initiation factor binding
Aspect: molecular function
Evidence codes: IBA biological aspect of ancestor; IEA electronic annotation; ISO sequence orthology

Genes annotated directly (2):
- Gtf2f1 (general transcription factor IIF subunit 1): enables, IBA
- Ctdp1 (CTD phosphatase subunit 1): enables, IEA; ISO
